# positive regulation of transcription from RNA polymerase II promoter by galactose (GO:0000435)

Organism: Mus musculus
Source: miEAA, GO Annotations indirect mature

microRNAs (1):
mmu-miR-129-5p
